Organism: Rattus norvegicus
Source: Reactome, Enrichment Map gene sets
Note: members projected from human orthologs

Genes (8):
Jup Ctnnb1 Cdh11 Adam33 Adam19 Angptl4 Amot Ctnnd1

Pathway: Regulation of CDH11 function
Identifier: 10187119
